Organism: Homo sapiens
Source: Harmonizome dataset InterPro Predicted Protein Domain Annotations
Set type: protein domain
Association: protein-protein domain associations by sequence similarity to domain signatures
Measurement: association by computational motif search

Genes (8):
DIDO1, PHF3, SPOCD1, TCEA1, TCEA2, TCEA3, TCEANC, TCEANC2

Gene set: Transcription elongation factor S-II, central domain
Link: https://www.ebi.ac.uk/interpro/entry/IPR003618
